# ZNF256 (zinc finger protein 256)

Organism: Homo sapiens
Source: ChEA3 tissue library, prostate
Content: genes co-expressed with the factor in samples of this tissue

Co-expressed genes (300):
ZNF57, CTD-2331H12.8, ZNF845, ZNF304, OBI1, RP11-611O2.3, SLC30A5, ALG10, RP11-618P13.1, C21orf91, ZNF816, ZNF749, ZNF134, EAF1, C3orf38, LRRC37A15P, ZKSCAN2, ZNF805, ZNF550, ZNF174, RP11-27I1.4, ZNF28, ZNF420, DCP1A, PARG,
BMS1, CTD-2331H12.5, FAM91A1, ZNF322, ZNF267, ZNF41, SCAMP1, DUXAP8, RCL1, PRPF18, CASP8AP2, RP11-73B2.6, ZSCAN32, RP11-15H20.8, SMIM10L2B, CDC40, CSNK1G1, ARK2N, RP11-453E17.3, CR848007.2, TP53TG3D, ZNF823, GS1-114I9.3, CSNK2A1, PPP1R2,
TCP10L, RP11-104G3.2, VMA12, RP11-111F5.5, YTHDF3, CTD-3105H18.16, TBC1D26, ZNF17, FBP2, BMS1P7, SYNJ2BP-COX16, HSPA14, MTRF1L, MRPS31P4, RP11-55J15.2, CTC-459F4.6, SMURF2P1, ZNF816-ZNF321P, ZFP90, ZNF883, AC092835.2, TSTD3P, PAIP2, AC093724.2, AP000304.12,
ZBTB45P1, BCRP7, API5, RP11-340E6.1, MRPS31, RP11-77K12.5, PALB2, ZNF132, RP11-632K20.2, ANKEF1, RP11-123K3.4, ZNF137P, SPOPL, REP15, MIER3, WRN, WDR89, ZNF468, TZMP1, RP11-551L14.8, RP11-214K3.25, SPTLC1P1, NBEAP3, RHOXF1P1, SLC25A51,
MRPL46, ESRRAP2, SMIM2, IMPA1P1, AC090774.2, CTD-2313N18.7, CSH2, GS1-600G8.4, NRN1L, FAM86FP, MIPEPP3, USP10, RAB40AL, UBXN8, XX-FW81066F1.2, RP11-157L3.6, RP11-727A23.1, RP11-407P15.1, RP11-369J21.13, RP11-586K12.13, RP11-100G15.10, OR6E1P, RP4-614O4.11, ZCCHC18, RP5-937E21.8,
KLF17P2, RP11-343C2.7, ENDOU, DRICH1, LINC00674, DFFBP1, FAM91A3P, NCOR1P1, PARP4P3, RP1-152L7.5, GLUD1P6, REG3A, ALPI, RP11-141C7.5, ANKRD62P1, KRTAP5-2, RP11-605P22.1, RP11-756A22.7, CD99P1, RP11-330M2.4, RP11-23J9.6, BPIFB9P, CSH1, PPP1R2P1, AP002884.2,
DEFB109B, RP11-403P17.5, AC025263.3, CLDN34, TEX21P, SPDYE12, TSPEAR, ANKRD18CP, ENPP7P2, RP11-81A22.5, RP11-236F9.2, RP13-210D15.4, FAM187B2P, CTD-2547E10.6, AC073135.8, CICP6, RP11-15B24.3, RBMY2BP, RP11-433C9.3, DEFB131A, AC007228.8, IDI2, RP11-65B7.2, RP11-536C10.20, FAM86KP,
NME2P1, AC010642.2, RP11-145E5.5, CTD-2649C14.1, TDH, TUBBP5, RP11-192I24.1, HDX, MRPL35P3, CTD-2104P17.1, EEF1DP2, OR8T1P, DEFB109D, ZBTB32, RP13-210D15.9, RP11-402G3.5, RP11-303G3.6, RP11-1221G12.2, WFIKKN2, BMS1P21, PTCHD3P1, CTD-2285G11.1, RP11-536C10.12, RP11-98L5.5, AC004381.8,
RP11-506K19.1, RP11-403F21.4, RP11-343C2.9, TSSK2, ZFY, RP11-215A19.2, RP1-172N19.1, ST13, RP11-844P9.2, RP11-346J10.2, AC005779.2, RP13-228J13.10, RP11-382B18.5, SIGLEC22P, RP11-146B14.1, RP11-697N18.3, RP11-795F19.5, RP11-50E11.2, GOLGA8M, AC055876.1, PKD1L3, ENPP7P7, IGKJ2, BMS1P3, OR7E101P,
RP11-262H14.11, HSFY2, AC093063.2, PGA5, AP005242.1, AC023908.1, PFN1P3, FAM238A, ZNF543, CDRT15, TMEM247, NPM1P23, SAA2-SAA4, RPL23AP51, RP11-481L19.3, MOXD2P, NUS1, ZNF286A, UGT2A3, TCAF2P1, RPL23AP2, CCDC179, FAM74A3, ZNF569, CTD-2666L21.1,
THUMPD3, ANTXRL, TRGV1, RP11-474N8.9, RP11-402G3.3, ATE1OSP, CREB1, POLR1E, RPS4XP16, ST7, GS1-124K5.8, UBE2Q2P6, RP11-64D22.5, LMLN, LDC1P, RP11-255H23.2, RPSAP41, IL21, ZNF416, RP11-727A23.8, RP11-17M15.2, BBOF1, RP11-1281K21.2, PLGLB2, AC244489.1,
RP11-403I13.4, RFPL1, ANKFN1, AC073464.11, RP11-193F5.4, CWC15, RP4-809F18.1, RPL23AP53, CSPG4P5, ZNF730, CICP4, RP11-342A23.1, PCBP2, LINC03124, C20orf204, ARSLP1, RP11-23J9.7, RP11-508N22.9, ZNF705A, ANKRD20A2P, SULT1A2, ENPP7P1, RP13-33H18.1, C5orf67, ATXN3L
